Disease: Isolated asymptomatic elevation of creatine phosphokinase
Species: Homo sapiens
Database: Orphanet rare diseases and associated genes
Description: A rare neurologic biological anomaly characterized by persistent elevation of the serum creatine phosphokinase (CK) without any clinical, neurophysical or histopathological evidence of neuromuscular disease using the available laboratory procedures. It is usually an incidental finding, diagnosed after exclusion of other possible causes of elevated CK levels.
Identifier: ORPHA:206599
Parent terms: is a Qualitative or quantitative defects of caveolin-3; is a Qualitative or quantitative defects of dystrophin

Associated genes (3):
- ANO5 (anoctamin 5): disease-causing germline mutation(s), PMID:31517061 PMID:22402862
- CAV3 (caveolin 3): disease-causing germline mutation(s), PMID:10746614
- DAG1 (dystroglycan 1): disease-causing germline mutation(s), PMID:38177406
